microRNA set: axonal transport of mitochondrion (GO:0019896)
Species: Rattus norvegicus
Database: miEAA, GO Annotations indirect mature

microRNAs (2):
- rno-miR-433-3p
- rno-miR-206-3p
